Organism: Mus musculus
Source: MSigDB 2026.2.Mm, GO molecular function

Members (8):
Cysltr1, Cysltr2, Gal, Galr1, Galr2, Galr3, Rxfp3, Rxfp4

Gene list: GOMF_GALANIN_RECEPTOR_ACTIVITY
galanin receptor activity
Exact source: GO:0004966
